# receptor guanylyl cyclase signaling pathway

Organism: Homo sapiens
Source: Gene Ontology annotations
Aspect: biological process
Evidence codes: IBA biological aspect of ancestor; IC inferred by curator; IDA direct assay; IEA electronic annotation; IMP mutant phenotype; ISS sequence or structural similarity; TAS traceable author statement

The series of molecular signals initiated by an extracellular ligand binding to a receptor on the surface of the target cell where the receptor possesses guanylyl cyclase activity, and converts GTP to cGMP upon activation, and ending with the regulation of a downstream cellular process, e.g. transcription.

Genes annotated directly (12):
- GUCA1B (guanylate cyclase activator 1B): involved in, TAS PMID:1327879
- GUCY2F (guanylate cyclase 2F, retinal): involved in, TAS PMID:7777544; IBA
- GKAP1 (G kinase anchoring protein 1): involved in, ISS; IEA
- NPPA (natriuretic peptide A): involved in, IDA PMID:1672777; IBA
- NHERF4 (NHERF family PDZ scaffold protein 4): involved in, IC PMID:11950846
- GUCY2C (guanylate cyclase 2C): involved in, TAS PMID:1680854; IBA
- PRKG1 (protein kinase cGMP-dependent 1): involved in, IEA
- NPPC (natriuretic peptide C): involved in, IDA PMID:1672777; IBA
- NPR1 (natriuretic peptide receptor 1): involved in, TAS PMID:14737067; IDA PMID:1672777; IBA; IEA
- NPPB (natriuretic peptide B): involved in, IDA PMID:1672777; IBA
- GUCY2D (guanylate cyclase 2D, retinal): involved in, TAS PMID:1356371; IBA
- NPR2 (natriuretic peptide receptor 2): involved in, IDA PMID:1672777; IMP PMID:26980729; IBA; IEA

Identifier: GO:0007168
Synonyms: receptor guanylate cyclase signaling pathway; receptor guanylyl cyclase signalling pathway
Parent terms: is a enzyme-linked receptor protein signaling pathway
